Organism: Danio rerio
Source: ZFIN single-gene phenotypes, by affected structure or process
Aspect: zebrafish anatomy

Genes whose perturbation gives this phenotype (1):
- sox10 (SRY-box transcription factor 10): (decreased amount) sox10<baz1/baz1> ZDB-PUB-140903-7

Phenotype: nucleus of the caudal commissure
A cluster of neurons first visible in the embryonic diencephalon located in the dorsolateral brain just posterior to the posterior commissure,  that project growth cones ventrally along the posterior commissure to the anterior tegmentum where the PC intersects two longitudinal tracts, the tract of the postoptic commissure (TPOC) and the medial longitudinal fasciculus (MLF). Once at the intersection, nuc PC growth cones turn posteriorly onto the TPOC in the dorsal tegmentum and follow it to the hindbrain.
Identifier: ZFA:0005850
Synonyms:  nuc PC; nucleus of posterior commissure
Parent terms: is a diencephalic nucleus
